# peptidoglycan binding

Organism: Mus musculus
Source: miEAA, miRPathDB GO Molecular function mature

microRNAs (3):
mmu-miR-1933-3p, mmu-miR-27a-5p, mmu-miR-675-3p
